# regulation of type II interferon-mediated signaling pathway

Organism: Homo sapiens
Source: Gene Ontology annotations
Aspect: biological process
Evidence codes: IBA biological aspect of ancestor; IEA electronic annotation; IMP mutant phenotype; TAS traceable author statement

Any process that modulates the rate, frequency or extent of an interferon-gamma-mediated signaling pathway.

Genes annotated directly (3):
- CDC37 (cell division cycle 37, HSP90 cochaperone): acts upstream of or within, IMP PMID:16280321 | involved in, IBA
- PARP9 (poly(ADP-ribose) polymerase family member 9): involved in, IEA
- PTPN2 (protein tyrosine phosphatase non-receptor type 2): involved in, TAS

Further genes annotated to more specific terms (10):
OTOP1, IRGM, NR1H2, NLRC5, NR1H3, PPARG, ARG1, TXK, DNAJA3, PARP14

Identifier: GO:0060334
Synonyms: regulation of immune interferon signaling pathway; regulation of interferon-gamma-mediated signaling pathway; regulation of interferon-gamma-mediated signalling pathway
Parent terms: is a regulation of cytokine-mediated signaling pathway; is a regulation of response to type II interferon
Regulates: regulates type II interferon-mediated signaling pathway
Child terms with annotated genes: positive regulation of type II interferon-mediated signaling pathway (4); negative regulation of type II interferon-mediated signaling pathway (8)
